OMIM Gene-Disease Associations
Organism: Homo sapiens
Source: Harmonizome
Disease- or phenotype-causing gene mutations for heritable human diseases or phenotypes curated from biomedical publications

optic nerve hypoplasia and abnormalities of the central nervous system: SOX2
myasthenic syndrome, congenital, with pre- and postsynaptic defects: AGRN
supravalvar aortic stenosis: ELN
  a narrowing, diffuse constriction or obstruction of the ascending aorta located just distal to the aortic valve at the aortic root (Mammalian Phenotype Ontology, MP_0010471)
deafness, autosomal recessive 61: SLC26A5
{autism, susceptibility to, 19}: EIF4E
?immunodeficiency 9: ORAI1
osteogenesis imperfecta, type xi: FKBP10
{?hearing loss, cisplatin-induced, susceptibility to}: CIHL
hyperammonemia due to carbonic anhydrase va deficiency: CA5A
{lymphoma, follicular, somatic}: BCL10
hemolytic anemia due to glutathione peroxidase deficiency: GPX1
panic disorder 2: PAND2
muscular dystrophy-dystroglycanopathy (congenital without mental retardation), type b, 4: FKTN
microphthalmia with cataract 1: MCOPCT1
charcot-marie-tooth disease, x-linked recessive, 5: PRPS1
{dyslexia, susceptibility to, 3}: DYX3
{macular degeneration, age-related, 14, reduced risk of}: C2, CFB
nephrotic syndrome, type 2: NPHS2
[creatine kinase, brain type, ectopic expression of]: CKBE
{hepatitis c virus, resistance to}: CCR5
congenital disorder of glycosylation, type ie: DPM1
hyperuricemic nephropathy, familial juvenile 2: REN
chondrocalcinosis 2: ANKH
{malignant mesothelioma, susceptibility to}: MMS
occipital horn syndrome: ATP7A
  Occipital horn syndrome (OHS) is a mild form of Menkes disease (MD, see this term), a syndrome characterized by progressive neurodegeneration and connective tissue disorders due to a copper transport defect. (Orphanet Rare Disease Ontology, Orphanet_198)
fetal hemoglobin quantitative trait locus 1: HBG1, HBG2
{hirschsprung disease, susceptibility to, 5}: HSCR5
?mental retardation, x-linked, syndromic, hedera type: ATP6AP2
invasive pneumococcal disease, recurrent isolated, 2: IKBKG
[dysalbuminemic hyperthyroxinemia]: ALB
